Organism: Homo sapiens
Source: ChEA3 tissue library, cervix
Content: genes co-expressed with the factor in samples of this tissue

Co-expressed genes (300):
CLDND1, STK17B, ATP6V1G1, LAMTOR3, KCNJ15, MRPS33, CAPZA2, NEDD4L, SNRPB2, DHRS7, ARPC3, SYK, DNAJB6, NUMB, SEC62, YPEL5, ABRACL, GMFB, RAB8B, ARFGAP3, PNPLA8, SHOC2, ABI1, ATP6V1D, GNG10,
OSTF1, SDCBP, PPP2R3C, PPIL4, SH3BGRL3, RIT1, POMP, VPS29, UBE2N, BMPR1B, ARHGAP25, SFR1, IFNGR1, MAEA, NIPSNAP3A, MAP3K7CL, DSE, DAPP1, PLSCR1, CWC22, FYB1, MYL12A, SERPINA1, ARSK, CSTA,
NRBF2, SDHD, MORC3, SUMO1, KGD4, LIMS1, ATG3, RAMAC, RNF13, SAMD9L, ARHGDIB, NPC2, SKAP2, ZNF681, SNAP23, GBP3, IL7R, TMEM50B, RP2, KCNJ2, TANK, ANKRD22, UBE2W, DYNLT1, CASP1,
LY96, RBX1, COMMD6, BLOC1S2, ELOC, PTGS2, CGRRF1, THEMIS2, ITGAX, SIRPA, RPL36AL, SP100, CDC26, TNFSF13B, SEC61G, PDCD10, ST3GAL6, COX17, CASP4, NEUROD2, APOBEC3D, CD53, EVI2A, TAX1BP1, RP11-745O10.4,
FCER1G, ANKRD12, PARP11, TMEM35B, ZPR1, PSMA6, FGR, IRF2, FBXO6, NRIP3, RBIS, NCF2, VAMP8, ATP5PF, ST8SIA4, LAMP2, ZCCHC10, TLE4, PLEK, CMTM7, CYTIP, RP11-139K1.2, PTPRC, SERPINB9, CD48,
CLEC2B, TYROBP, LCP1, BIRC3, SCP2, SINHCAFP3, STARD3NL, VPS26A, DAD1, IL2RG, CMTM6, IGSF6, FERMT3, TMEM154, LPXN, DUSP6, LRP12, NBN, TLR2, AC090498.1, CLEC7A, OSER1, STX12, LMBRD1, ETV6,
SLC31A2, ATP5MG, G0S2, HCLS1, TREM1, DDX60L, MAFF, SELENOK, UBE2L6, C1orf54, CD274, ADGRE3, RPL21, GMFG, CTSS, AQP9, PILRA, COX16, GPR132, SF3B6, C9orf72, NMI, RP11-382D8.5, EIF1B, WTAP,
AIF1, RASGEF1B, AL592183.1, KLRB1, MRPL47, RPL24, MYL12B, ALOX5AP, Z97634.3, GTF2F2, PBDC1, ARPC5, ARLN, CNIH4, RGS10, PLAUR, MAP3K13, EAPP, TXN, FNIP2, CHURC1, GLRX, TPRKB, CKLF, HLA-DMA,
CD40, GLIPR1, CIRSR, FCAR, GPR84, ARL13B, PDCL3, TPMT, GBP2, STAP2, LYN, AK6, LCP2, PIK3AP1, SDCCAG8, TRIP4, CXCL14, CLEC4E, MAFB, NAMPT, BST1, NR1I3, CAMK2B, RP11-346I3.2, CD3D,
RAP1A, CLEC12A, LPAR6, PSTPIP2, HIKESHI, SAP18, VPS4B, CLEC4D, TMBIM4, MRPS18C, RGS2, TFEC, RPS6KA6, LYZ, AC073055.2, CHMP5, FRMD4B, IL1B, CD300E, JMJD1C, TMOD3, PSENEN, IFNAR1, CYB5A, FGF23,
CYBB, PDGFA, AL513523.1, AL513523.2, RNF141, TMEM50A, EVI2B, ATP6V0E1, CD58, TXNDC9, FBXO33, TBK1, ZNF90, HLA-DPA1, IAH1, CYRIA, TAOK3, AHDC1, OSTC, WBP4, NAMPTP1, ZNF302, PSME2, CARD16, IRF9,
FCGRT, MTRNR2L3, LSM3, RSU1, AC016739.2, ARHGAP18, SENP7, GABARAPL2, CEP15, B2M, BCL2A1, PTPRE, RPL34, GPBP1, GSAP, FCGR3A, RAB21, SH3BGRL, MYL6, MS4A6A, CTSH, NFKB1, DHRS3, CRIPT, AMPD3

Transcription factor: ELF1 (E74 like ETS transcription factor 1)
